Organism: Homo sapiens
Source: Harmonizome dataset DisGeNET Gene-Disease Associations
Set type: disease
Association: gene-disease associations curated from genetic association studies
Measurement: genetic association by data aggregation from genome-wide association and other genetic association studies

Genes (8):
- SELENOP (selenoprotein P)
- ENPP2 (ectonucleotide pyrophosphatase/phosphodiesterase 2)
- HTT (huntingtin)
- NUDT1 (nudix hydrolase 1)
- IL6 (interleukin 6)
- GSR (glutathione-disulfide reductase)
- GPX4 (glutathione peroxidase 4)
- GPX1 (glutathione peroxidase 1)

Gene list: Cadmium Poisoning
Link: https://www.disgenet.org/browser/0/1/0/C0006635
